Organism: Homo sapiens
Source: Enrichr library Azimuth 2023
Set type: marker genes of a cell type
Resource: https://azimuth.hubmapconsortium.org/

Genes (9):
FLT1, ASIC4, VIP, ABTB3, EXPH5, LINGO2, TAFA2, ASIC2, SLC22A3

Set: Motor Cortex-cluster-VIP+ EXPH5+ Layer 1-2 GABAergic Neuron
